abnormal retina blood vessel morphology
Rattus norvegicus, Rat Genome Database, Mammalian Phenotype annotations

any structural anomaly of any of the blood vessels supplying the retina

Identifier: MP:0010097
Synonyms: abnormal retinal blood vessel morphology; abnormal retinal blood vessel structure
Parent terms: is a abnormal retina vasculature morphology

Genes whose perturbation gives this phenotype (2):
- Gla (galactosidase, alpha): PMID:31253878
- Lrp5 (LDL receptor related protein 5): PMID:32833527
